X-linked Mendelian susceptibility to mycobacterial diseases
Homo sapiens, GenCC gene-disease validity submissions

Identifier: MONDO:0017905

Genes (1):
- CYBB (cytochrome b-245 beta chain): supportive (x-linked recessive, Orphanet) PMID:21278736
